GstD8
Drosophila melanogaster, FlyEnrichr library KEGG 2019

Set type: genes taking part in a curated pathway

Genes (30):
CG17224 CG33177 CG33178 CG3841 CRMP Fdh GstD1 GstD2 GstD3 GstD4 GstD5 GstD6 GstE10 GstE11 GstE12 GstE13 GstE14 GstT1 GstT2 GstT3 GstT4 r-l ry Uck Ugt302K1
Ugt303A1 Ugt307A1 Ugt317A1 Ugt35A1 Ugt35B1
